Organism: Gallus gallus
Source: Gene Ontology annotations
Aspect: molecular function
Evidence codes: IBA biological aspect of ancestor; IDA direct assay; IEA electronic annotation; IMP mutant phenotype

Genes annotated directly (8):
- AK1: enables, IDA PMID:1958702; IMP PMID:2161682; IDA PMID:2229026; IMP PMID:2542324; 3 more
- AK2: enables, IEA; IBA
- AK3: enables, IEA; IBA
- AK4: enables, IEA
- AK5: enables, IEA
- AK6: enables, IEA
- AK7: enables, IBA; IEA
- AK8: enables, IEA; IBA

GO term: AMP kinase activity
Catalysis of the reaction: ATP + AMP = 2 ADP.
Identifier: GO:0004017
Synonyms: adenylate kinase activity
Parent terms: is a nucleoside monophosphate kinase activity
